Organism: Homo sapiens
Source: miEAA, NPInter mature

microRNAs (1):
hsa-miR-181b-3p

microRNA set: NONHSAG055397
